Organism: Dictyostelium discoideum
Source: Gene Ontology annotations
Aspect: molecular function
Evidence codes: IBA biological aspect of ancestor; IEA electronic annotation

Genes annotated directly: enables, IBA (20):
DDB_G0272406, osbF, osbG, DDB_G0276657, DDB_G0272144, osbC, ctnC, osbI, osbE, osbL, osbD, osbB, DDB_G0267942, osbH, npcA, osbJ, DDB_G0275287, osbA, osbK, DDB_G0281675

Genes annotated directly: enables, IEA; IBA (8):
DDB_G0270454, DDB_G0278295, DDB_G0282107, DDB_G0282109, DDB_G0282177, DDB_G0282179, DDB_G0285639, DDB_G0287185

GO term: sterol binding
Binding to a sterol, a steroid containing a hydroxy group in the 3 position, closely related to cholestan-3-ol.
Identifier: GO:0032934
Parent terms: is a steroid binding
